# riboflavin synthase activity

Organism: Nakaseomyces glabratus CBS 138
Source: Gene Ontology annotations
Aspect: molecular function
Evidence codes: IEA electronic annotation

Catalysis of the reaction: 2 6,7-dimethyl-8-(1-D-ribityl)lumazine + H+ = 5-amino-6-(D-ribitylamino)uracil + riboflavin.

Genes annotated directly (1):
- RIB4 (lumazine synthase RIB4): enables, IEA

Identifier: GO:0004746
Synonyms: vitamin B2 synthase activity
Parent terms: is a transferase activity, transferring alkyl or aryl (other than methyl) groups
